Organism: Rattus norvegicus
Source: Alliance of Genome Resources disease annotations
Evidence codes: IEA electronic annotation

Associated genes (2):
- Amhr2 (anti-Mullerian hormone receptor type 2): implicated via orthology, IEA based on AMHR2 (Hsa), Amhr2 (Mmu)
- Amh (anti-Mullerian hormone): implicated via orthology, IEA based on AMH (Hsa)

Disease: persistent Mullerian duct syndrome
A pseudohermaphroditism that is characterized by the persistence of Mullerian duct derivatives (i.e. uterus, cervix, fallopian tubes and upper two thirds of vagina) in a phenotypically and karyotypically male.
Identifier: DOID:0050791
Synonyms: AMHR2-related condition; FEMALE GENITAL DUCTS IN OTHERWISE NORMAL MALE; hernia uteri inguinale; Persistent M?llerian Duct Syndrome; persistent Muellerian duct syndrome; persistent mullerian duct syndrome, types 1 and 2
Parent terms: is a reproductive system disease; is a syndrome; is a pseudohermaphroditism; is a 46, XY Disorders of Sex Development
